# Ric8b

Organism: Mus musculus
Source: miEAA, miRTarBase mature

microRNAs (2):
mmu-miR-1839-5p, mmu-miR-466f-3p
